Organism: Homo sapiens
Source: TISSUES (Jensen lab), knowledge channel; confidence from 1 to 5
Aspect: BrendaTissueOBO

Genes annotated directly: confidence 4, UniProtKB-RC (9):
- HAND2
- KLHL31 (kelch like family member 31)
- LBH (LBH regulator of Wnt signaling pathway)
- MED29 (mediator complex subunit 29)
- TRIM45 (tripartite motif containing 45)
- ZNF322 (zinc finger protein 322)
- ZNF382 (zinc finger protein 382)
- ZNF383 (zinc finger protein 383)
- ZNF480 (zinc finger protein 480)

Term: heart primordium
Identifier: BTO:0001887
Parent terms: is a primordium
